Organism: Mus musculus
Source: Gene Ontology annotations
Aspect: biological process
Evidence codes: IDA direct assay; IEA electronic annotation; IGI genetic interaction; IMP mutant phenotype; ISO sequence orthology; ISS sequence or structural similarity

Genes annotated directly (12):
- Atmin (ATM interactor): acts upstream of or within, IGI with Dynll1 (occurs in kidney medulla collecting duct epithelial cell) PMID:25294941; IMP (occurs in neural tube) PMID:25294941; IMP (occurs in limb bud) PMID:25294941
- Cep135 (centrosomal protein 135): involved in, ISS; IEA; ISO
- Cpap (centrosome assembly and centriole elongation protein): acts upstream of or within, IMP PMID:23213448
- Dynll1 (dynein light chain LC8-type 1): acts upstream of or within, IGI with Atmin (occurs in kidney medulla collecting duct epithelial cell) PMID:25294941; IMP (occurs in neural tube) PMID:25294941; IMP (occurs in limb bud) PMID:25294941
- Hap1 (huntingtin-associated protein 1): acts upstream of or within, IMP (occurs in neuron) PMID:21985783 | involved in, IMP PMID:21985783
- Htt (huntingtin): acts upstream of or within, IMP (occurs in neuron) PMID:21985783
- Pqbp1 (polyglutamine binding protein 1): involved in, ISO
- Rp1 (retinitis pigmentosa 1 (human)): acts upstream of or within, IDA (occurs in fibroblast) PMID:21148103; IGI with Mak (occurs in fibroblast) PMID:21148103
- Septin9 (septin 9): involved in, IEA
- Tmem67 (transmembrane protein 67): involved in, ISO
- Ttbk2 (tau tubulin kinase 2): acts upstream of or within, IMP (occurs in fibroblast) PMID:23141541
- Wrap73 (WD repeat containing, antisense to Trp73): involved in, ISS; IEA; ISO

GO term: positive regulation of non-motile cilium assembly
Any process that activates or increases the frequency, rate or extent of non-motile cilium assembly.
Identifier: GO:1902857
Parent terms: is a positive regulation of cilium assembly; is a regulation of non-motile cilium assembly
Regulates: positively regulates non-motile cilium assembly
